WP382 MAPK signaling pathway
Homo sapiens, miEAA, miRWalk Pathways mature

microRNAs (209):
hsa-let-7a-5p, hsa-let-7b-5p, hsa-let-7c, hsa-let-7c-5p, hsa-let-7d-5p, hsa-let-7e-5p, hsa-let-7f-5p, hsa-let-7g-5p, hsa-miR-1-3p, hsa-miR-100-5p, hsa-miR-101-3p, hsa-miR-103a-3p, hsa-miR-106a-5p, hsa-miR-106b-3p, hsa-miR-106b-5p, hsa-miR-107, hsa-miR-10a-5p, hsa-miR-10b-5p, hsa-miR-122-5p, hsa-miR-1226-5p, hsa-miR-1229-3p, hsa-miR-124-3p, hsa-miR-125a-5p, hsa-miR-125b-5p, hsa-miR-126-3p,
hsa-miR-126-5p, hsa-miR-1260b, hsa-miR-128-3p, hsa-miR-1285-3p, hsa-miR-129-1-3p, hsa-miR-1296-5p, hsa-miR-1301-3p, hsa-miR-130b-3p, hsa-miR-130b-5p, hsa-miR-132-3p, hsa-miR-133a-3p, hsa-miR-133b, hsa-miR-135a-5p, hsa-miR-137-3p, hsa-miR-138-5p, hsa-miR-139-5p, hsa-miR-140-3p, hsa-miR-140-5p, hsa-miR-141-3p, hsa-miR-142-3p, hsa-miR-143-3p, hsa-miR-145-5p, hsa-miR-146a-5p, hsa-miR-146b-3p, hsa-miR-146b-5p,
hsa-miR-147a, hsa-miR-148a-3p, hsa-miR-148b-3p, hsa-miR-149-3p, hsa-miR-149-5p, hsa-miR-150-5p, hsa-miR-151a-3p, hsa-miR-151a-5p, hsa-miR-155-5p, hsa-miR-15a-5p, hsa-miR-15b-5p, hsa-miR-16-5p, hsa-miR-17-5p, hsa-miR-181a-5p, hsa-miR-181b-5p, hsa-miR-181c-5p, hsa-miR-181d-5p, hsa-miR-182-5p, hsa-miR-183-5p, hsa-miR-184, hsa-miR-185-5p, hsa-miR-186-3p, hsa-miR-186-5p, hsa-miR-18a-3p, hsa-miR-18a-5p,
hsa-miR-191-5p, hsa-miR-192-5p, hsa-miR-193b-3p, hsa-miR-193b-5p, hsa-miR-194-5p, hsa-miR-195-5p, hsa-miR-196a-5p, hsa-miR-196b-5p, hsa-miR-197-3p, hsa-miR-199a-3p, hsa-miR-199a-5p, hsa-miR-19a-3p, hsa-miR-19b-1-5p, hsa-miR-19b-3p, hsa-miR-200a-3p, hsa-miR-200c-3p, hsa-miR-203a-3p, hsa-miR-204-5p, hsa-miR-20a-3p, hsa-miR-20a-5p, hsa-miR-21-5p, hsa-miR-210-3p, hsa-miR-214-3p, hsa-miR-215-5p, hsa-miR-216a-5p,
hsa-miR-217-5p, hsa-miR-218-5p, hsa-miR-22-3p, hsa-miR-221-3p, hsa-miR-222-3p, hsa-miR-223-3p, hsa-miR-224-5p, hsa-miR-23a-3p, hsa-miR-23b-3p, hsa-miR-24-3p, hsa-miR-25-3p, hsa-miR-26a-5p, hsa-miR-26b-5p, hsa-miR-27a-3p, hsa-miR-27b-3p, hsa-miR-28-5p, hsa-miR-296-3p, hsa-miR-29a-3p, hsa-miR-29b-3p, hsa-miR-29c-3p, hsa-miR-301b-3p, hsa-miR-302a-3p, hsa-miR-302b-3p, hsa-miR-302c-3p, hsa-miR-302d-3p,
hsa-miR-30a-5p, hsa-miR-30b-5p, hsa-miR-30c-5p, hsa-miR-30d-5p, hsa-miR-31-5p, hsa-miR-32-5p, hsa-miR-320a-3p, hsa-miR-320b, hsa-miR-324-3p, hsa-miR-324-5p, hsa-miR-330-3p, hsa-miR-330-5p, hsa-miR-331-3p, hsa-miR-335-5p, hsa-miR-337-3p, hsa-miR-33a-5p, hsa-miR-342-3p, hsa-miR-34a-5p, hsa-miR-34b-3p, hsa-miR-34b-5p, hsa-miR-34c-5p, hsa-miR-365a-3p, hsa-miR-370-3p, hsa-miR-372-3p, hsa-miR-374a-5p,
hsa-miR-374b-5p, hsa-miR-375-3p, hsa-miR-376a-3p, hsa-miR-376a-5p, hsa-miR-376b-3p, hsa-miR-376c-3p, hsa-miR-377-3p, hsa-miR-378a-3p, hsa-miR-378a-5p, hsa-miR-380-5p, hsa-miR-412-3p, hsa-miR-421, hsa-miR-423-3p, hsa-miR-423-5p, hsa-miR-424-5p, hsa-miR-425-5p, hsa-miR-429, hsa-miR-433-3p, hsa-miR-449c-5p, hsa-miR-451a, hsa-miR-454-3p, hsa-miR-483-5p, hsa-miR-484, hsa-miR-485-5p, hsa-miR-497-5p,
hsa-miR-500a-3p, hsa-miR-503-5p, hsa-miR-504-5p, hsa-miR-518b, hsa-miR-519d-3p, hsa-miR-532-3p, hsa-miR-542-5p, hsa-miR-590-5p, hsa-miR-605-5p, hsa-miR-608, hsa-miR-612, hsa-miR-615-3p, hsa-miR-622, hsa-miR-633, hsa-miR-652-3p, hsa-miR-663a, hsa-miR-7-5p, hsa-miR-708-5p, hsa-miR-744-5p, hsa-miR-760, hsa-miR-766-3p, hsa-miR-769-3p, hsa-miR-769-5p, hsa-miR-877-3p, hsa-miR-877-5p,
hsa-miR-9-5p, hsa-miR-92a-3p, hsa-miR-92b-3p, hsa-miR-93-3p, hsa-miR-93-5p, hsa-miR-96-5p, hsa-miR-98-5p, hsa-miR-99a-5p, hsa-miR-99b-3p
